Gene list: Input Gene List from ESCAPE, dataset: 8lm16
Species: Homo sapiens
Database: Enrichr library Enrichr Users Contributed Lists 2020
Set type: gene lists contributed by users
Resource: https://maayanlab.cloud/Enrichr

Genes (61):
ADAMTS4 AGRP ALAS2 ALPL AQP4 ASPA C8orf44-SGK3 CDKN1A CHRNA5 CPA3 CRH DPP4 ENPP1 ETNPPL FABP7 FAM107A FOS GATA3 GJB1 IL1R1 ISLR2 KANK4 KCNG4 KLK6 LCN2
LRG1 MCAM MFSD2A MIR29A MIR30E MIR369 MIR379 MIR382 MIR411 MIR98 MOB3B NDNF OPALIN OSMR OXT PHYHD1 PLIN4 PLLP POSTN PPBP PVALB RAB37 SACK1D SCGB3A1 SERPIND1
SGK3 SLC18A2 SPP1 SULT1A1 SULT1A2 SULT1A3 SULT1A4 TBR1 TEKT4 TH VWF
